# Intestinal Reperfusion Injury

Organism: Mus musculus
Source: Rat Genome Database disease ontology annotations
Evidence codes: IEP expression pattern; IMP mutant phenotype; ISO sequence orthology

Adverse functional, metabolic, or structural changes in ischemic tissues resulting from the restoration of blood flow to the intestinal tract, including swelling; hemorrhage; necrosis; and damage from free radicals.

Genes annotated directly (43):
- Ace (angiotensin I converting enzyme): ISO PMID:15001561
- Agt (angiotensinogen): ISO PMID:15001561
- Ahr (aryl-hydrocarbon receptor): treatment, ISO PMID:22079846; ISO PMID:37387514
- Atp5f1d (ATP synthase F1 subunit delta): treatment, ISO PMID:24232000
- Casp3 (caspase 3): treatment, ISO PMID:23946597
- Casp9 (caspase 9): treatment, ISO PMID:23946597
- Ccl2 (C-C motif chemokine ligand 2): ISO PMID:18475188
- Cd14 (CD14 antigen): ISO PMID:22493902
- Cldn1 (claudin 1): ISO PMID:19929946
- Cldn3 (claudin 3): ISO PMID:19929946
- Cldn5 (claudin 5): ISO PMID:19929946
- Crp (C-reactive protein, pentraxin-related): ISO PMID:17981193
- Csf3 (colony stimulating factor 3 (granulocyte)): treatment, ISO PMID:9117128
- Cyp1a2 (cytochrome P450, family 1, subfamily a, polypeptide 2): treatment, ISO PMID:22079846
- F7 (coagulation factor VII): ISO PMID:22920553
- Fasl (Fas ligand): treatment, ISO PMID:29170412
- Gpt (glutamic pyruvic transaminase, soluble): ISO PMID:16557159
- Hmgb1 (high mobility group box 1): ISO PMID:22093738
- Hmox1 (heme oxygenase 1): treatment, ISO PMID:19362701
- Hp (haptoglobin): treatment, ISO PMID:11922743
- Icam1 (intercellular adhesion molecule 1): ISO PMID:12095141 | treatment, ISO PMID:22079846
- Il6 (interleukin 6): treatment, ISO PMID:11959089; ISO PMID:22079846
- Jak2 (Janus kinase 2): ISO PMID:22777122
- Lbp (lipopolysaccharide binding protein): ISO PMID:22493902
- Mbl2 (mannose-binding lectin (protein C) 2): severity, ISO PMID:19477015
- Mir155 (microRNA 155): IEP PMID:30206757
- Mir21a (microRNA 21a): ISO PMID:30309483
- Nfkbia (nuclear factor of kappa light polypeptide gene enhancer in B cells inhibitor, alpha): treatment, ISO PMID:22079846
- Nos3 (nitric oxide synthase 3, endothelial cell): treatment, ISO PMID:16610051
- Nqo1 (NAD(P)H dehydrogenase, quinone 1): treatment, ISO PMID:28382390
- Nr1h4 (nuclear receptor subfamily 1, group H, member 4): disease progression, ISO PMID:23331901
- Parg (poly (ADP-ribose) glycohydrolase): treatment, IMP PMID:15791006
- Ppp1r15a (protein phosphatase 1, regulatory subunit 15A): ISO PMID:20965186
- Proc (protein C): treatment, ISO PMID:15187522
- Rela (Rela proto-oncogene, NFKB subunit): treatment, ISO PMID:22079846
- Serpinc1 (serine (or cysteine) peptidase inhibitor, clade C (antithrombin), member 1): treatment, ISO PMID:21046505
- Serpine1 (serine (or cysteine) peptidase inhibitor, clade E, member 1): ISO PMID:12717359
- Socs1 (suppressor of cytokine signaling 1): treatment, ISO PMID:27538408
- Tnf (tumor necrosis factor): treatment, ISO PMID:22079846
- Traf6 (TNF receptor-associated factor 6): ISO PMID:27538408
- Trem1 (triggering receptor expressed on myeloid cells 1): ameliorates, ISO PMID:18091551
- Vwf (Von Willebrand factor): ISO PMID:10365842
- Xdh (xanthine dehydrogenase): treatment, ISO PMID:23010742

Identifier: DOID:9007755
Synonyms: intestinal ischemia-reperfusion injury
Parent terms: is a Reperfusion Injury; is a Intestinal Ischemia
